FAD biosynthetic process
Nakaseomyces glabratus CBS 138, Gene Ontology annotations

The chemical reactions and pathways resulting in the formation of FAD, the oxidized form of flavin-adenine dinucleotide.

Identifier: GO:0006747
Synonyms: FAD anabolism; FAD biosynthesis; FAD formation; FAD synthesis; oxidized flavin adenine dinucleotide biosynthesis; oxidized flavin adenine dinucleotide biosynthetic process
Parent terms: is a FAD metabolic process; is a flavin adenine dinucleotide biosynthetic process
Aspect: biological process
Evidence codes: ISS sequence or structural similarity

Genes annotated directly (1):
- FMNAT: acts upstream of or within, ISS PMID:19375431
